D3 dopamine receptor binding
Bos taurus, Gene Ontology annotations

Binding to a D3 dopamine receptor.

Identifier: GO:0031750
Parent terms: is a dopamine receptor binding
Aspect: molecular function
Evidence codes: IEA electronic annotation

Genes annotated directly (1):
- PALM (paralemmin): enables, IEA
